Organism: Homo sapiens
Source: ChEA3 tissue library, all tissues
Content: genes co-expressed with the factor in samples of this tissue

Co-expressed genes (300):
DDR2 COL16A1 FBN1 PDGFRB FSTL1 CDH11 MXRA5 COL6A1 COL6A2 PCOLCE ITGBL1 COL6A3 CCDC80 CLMP LOX EFEMP2 MMP2 COL5A1 MXRA8 COL12A1 ADAMTS2 ADGRA2 TIMP2 COL5A2 EMILIN1
LAMA4 PARVA CD248 LRP1 FBLN2 COL1A1 FRMD6 MRC2 COL3A1 LAMC1 COL1A2 CALD1 TWIST2 ISLR EHD2 LTBP2 LOXL1 SPARC THBS2 GREM1 COL14A1 ANGPTL2 FBLN5 SSC5D RCN3
CTHRC1 ABI3BP TMEM119 VASN COPZ2 LPAR1 LAMB2 PRRX2 LTBP1 ADAM33 FN1 NFATC4 CTSK C1R ZCCHC24 RECK KCNK2 PTGFR EVC FAM180A TRAM2 KANK2 KIRREL1 NID1 FKBP9
MFAP5 LRRC15 ALDH1L2 LAMA2 SH3PXD2A CYBRD1 HTRA1 ELN MRGPRF VEGFC SLIT3 FKBP10 ATP2B4 ADAMTSL1 LAMB1 CAVIN1 IGFBP6 PDGFRA C1S POSTN SCARF2 JCAD BGN CREB3L1 LOXL2
COL15A1 ANTXR1 CKAP4 AEBP1 NEK7 TPM4 CALU SERPINH1 ITGA11 IGFBP4 NFIX SERPINE2 TEAD1 TWIST1 HEG1 SNED1 MYL9 PODN EXT1 TNC PTX3 CLIC4 ACKR4 MMP14 GAS6
PAMR1 TPM2 FBLN1 GAS1 SASH1 CEMIP TAGLN ITGB1 MEDAG ARHGEF17 LUM GPX8 SRPX B3GNT9 MYLK MAP4 PLPP3 SCARA3 GNG12 SYDE1 PCDHGA12 CYTH3 PXDN FGF7 CAV1
HSPB6 MYOF NT5E NGF FERMT2 WNT5B SEC24D GALNT5 CCN4 CRIM1 FAM114A1 DCN HDLBP LMO7 THY1 IGFBP3 LGALS1 MARVELD1 DAB2 CSPG4 MFAP4 ZBTB47 LIMA1 SH3PXD2B AFAP1
NDST1 TNFRSF11B NFIC RAB11FIP5 SRPX2 SULF1 CRTAP TNS1 PTGIS LAYN PHLDB1 MYO1C ADAMTS1 BMP1 SVEP1 NID2 WNT5A DCHS1 COL8A1 THBS1 ECM2 USP53 ITGB5 TRIO RAB23
NBL1 MXRA7 P3H3 RPS6KA2 EMP1 IGFBP7 FGF2 PALLD LMNA PTK7 PALM2AKAP2 MSRB3 TNS2 XG SEPTIN11 VIM OSMR SETD7 FMOD PXDC1 ABL1 COL11A1 GPC1 FGF5 DKK3
AMOTL1 TGFB1I1 SPOCK1 SNAI2 CCN2 RRAS SVIL SLC12A4 SNX9 SEC61A1 PDCD1LG2 CYB5R3 ADAMTS12 NTN4 STC2 KIF13A SELENON KDELR3 PCDHGB5 PMP22 PKD2 SOCS5 CD81 MYO1B SNX33
PCDH18 ANXA5 LRRC32 ZNF469 CTIF CCN1 NRP1 SMTN CHPF2 PSG5 ATOH8 LTBP3 FAT4 IL1R1 FBXL7 PLOD1 VIT SPEG COLEC12 CREB3L2 RHOQ AC013461.1 EPAS1 PCDHGC3 OGN
PTPRM OLFML1 PPFIBP1 EPS8 MKX H6PD SELENOM CD151 NFE2L1 RAI14 ARSJ SMOC2 NOTCH2 FOXC2 CNOT12 ALPK2 C1orf198 ATP8B2 ZHX3 VGLL3 FILIP1L CD109 TBX18 OXTR TGFBI

Transcription factor: PRRX1 (paired related homeobox 1)
